Organism: Homo sapiens
Source: Rat Genome Database disease ontology annotations
Evidence codes: IAGP association of genotype and phenotype

Genes annotated directly (1):
- SEL1L (SEL1L adaptor subunit of SYVN1 ubiquitin ligase): IAGP from ClinVar; IAGP from OMIM

Disease: neurodevelopmental disorder with hypotonia, poor growth, dysmorphic facies, and agammaglobulinemia
A syndrome characterized by early infantile onset of hypotonia, feeding difficulties, poor overall growth, dysmorphic facies, profound developmental delay, and recurrent upper and lower respiratory infections associated with agammaglobulinemia that has material basis in homozygous mutation in the SEL1L gene on chromosome 14q31.
Identifier: DOID:0070812
Synonyms: NEDHGFA
Parent terms: is a autosomal recessive disease; is a agammaglobulinemia; is a Facies; is a Neurodevelopmental Disorders; is a Muscle Hypotonia
